Organism: Mus musculus (genes given as human orthologs)
Source: Harmonizome dataset MPO Gene-Phenotype Associations
Set type: phenotype
Association: gene-phenotype associations from phenotyping studies of knockout mice
Measurement: association by various assays depending on phenotype

Genes (25):
- ABI1 (abl interactor 1)
- ACVRL1 (activin A receptor like type 1)
- ADGRG6 (adhesion G protein-coupled receptor G6)
- ANGPT1 (angiopoietin 1)
- EFNB2 (ephrin B2)
- ENG (endoglin)
- EPHB4 (EPH receptor B4)
- FLRT2 (fibronectin leucine rich transmembrane protein 2)
- FN1 (fibronectin 1)
- HEY2 (hes related family bHLH transcription factor with YRPW motif 2)
- IDUA (alpha-L-iduronidase)
- MAPK7 (mitogen-activated protein kinase 7)
- MEF2C (myocyte enhancer factor 2C)
- OVOL2 (ovo like zinc finger 2)
- PIK3CA (phosphatidylinositol-4,5-bisphosphate 3-kinase catalytic subunit alpha)
- PTK2 (protein tyrosine kinase 2)
- PTPRJ (protein tyrosine phosphatase receptor type J)
- RASIP1 (Ras interacting protein 1)
- SCN8A (sodium voltage-gated channel alpha subunit 8)
- SLC8A1 (solute carrier family 8 member A1)
- SMAD6 (SMAD family member 6)
- THBD (thrombomodulin)
- TIE1 (tyrosine kinase with immunoglobulin like and EGF like domains 1)
- TSC2 (TSC complex subunit 2)
- WASF2 (WASP family member 2)

Gene list: abnormal endocardium morphology
any structural anomaly of the thin serous membrane, primarily composed of endothelial tissue, that lines the interior of the heart (Mammalian Phenotype Ontology, MP_0003974)
Link: http://www.informatics.jax.org/searches/Phat.cgi?id=MP:0003974
